# BIOCARTA_MTA3_PATHWAY

Organism: Rattus norvegicus
Source: MSigDB C2, Enrichment Map gene sets
Note: members projected from human orthologs

Genes (14):
Mbd3, Tuba1a, Hspb1, Mta1, Ctsd, Snai1, Hdac1, Cdh1, Aldoa, Hspb2, Pdzk1, Esr1, Tuba3a, Tuba4a
